# adrenoleukodystrophy

Organism: Xenopus laevis
Source: Alliance of Genome Resources disease annotations
Evidence codes: IEA electronic annotation

A leukodystrophy that disrupts the breakdown of very-long-chain fatty acids resulting in progressive brain damage, failure of the adrenal glands and eventually death.

Associated genes (7):
- mmp9.S (matrix metallopeptidase 9 gene 1 S homeolog): marker via orthology, IEA based on MMP9 (Hsa)
- mmp9.2.S (matrix metallopeptidase 9 gene 2 S homeolog): marker via orthology, IEA based on MMP9 (Hsa)
- abcd1.L (ATP binding cassette subfamily D member 1 L homeolog): implicated via orthology, IEA based on ABCD1 (Hsa)
- acsbg1.L (acyl-CoA synthetase bubblegum family member 1 L homeolog): marker via orthology, IEA based on ACSBG1 (Hsa)
- abcd1.S (ATP binding cassette subfamily D member 1 S homeolog): implicated via orthology, IEA based on ABCD1 (Hsa)
- mmp9.2.L (matrix metallopeptidase 9 gene 2 L homeolog): marker via orthology, IEA based on MMP9 (Hsa)
- mmp2.S (matrix metallopeptidase 2 S homeolog): marker via orthology, IEA based on MMP2 (Hsa)

Further genes annotated to more specific terms (3):
- acox1.L (acyl-CoA oxidase 1, palmitoyl L homeolog)
- acox1.S (acyl-CoA oxidase 1, palmitoyl S homeolog)
- pex5.S (peroxisomal biogenesis factor 5 S homeolog)

Identifier: DOID:10588
Synonyms: Addison disease and cerebral sclerosis; ALD; ALD (adrenoleukodystrophy); Bronze Schilder disease; diffuse sclerosis; Encephalitis periaxialis concentrica
Parent terms: is a X-linked recessive disease; is a leukodystrophy; is a Metabolic Brain Diseases, Inborn; is a X-Linked Intellectual Developmental Disorders; is a Adrenal Insufficiency; is a peroxisomal disease
Child terms with annotated genes: peroxisomal acyl-CoA oxidase deficiency (2); peroxisome biogenesis disorder 2B (1)
